Organism: Mus musculus
Source: Gene Ontology annotations
Aspect: biological process
Evidence codes: IMP mutant phenotype

Genes annotated directly (1):
- E2f8 (E2F transcription factor 8): involved in, IMP PMID:23064266

Further genes annotated to more specific terms (1):
Ercc1

GO term: cell cycle comprising mitosis without cytokinesis
A mitotic cell cycle in which mitosis is completed but cytokinesis does not occur, resulting in a cell containing multiple nuclei each with a chromosomal complement of the original ploidy (usually 2N).
Identifier: GO:0033301
Parent terms: is a mitotic cell cycle
Child terms with annotated genes: syncytium formation by mitosis without cytokinesis (1)
